establishment of localization in cell
Mus musculus, Gene Ontology annotations

Any process, occurring in a cell, that localizes a substance or cellular component. This may occur via movement, tethering or selective degradation.

Identifier: GO:0051649
Synonyms: establishment of localisation in cell
Parent terms: is a establishment of localization; part of cellular localization
Child terms with annotated genes: serotonin secretion by mast cell (2); histamine secretion by mast cell (8); serotonin secretion by platelet (3); platelet degranulation (7); neurotransmitter secretion (91); synaptic vesicle exocytosis (62); iron import into cell (9); insulin secretion involved in cellular response to glucose stimulus (16); synaptic vesicle recycling (72); leukocyte degranulation (42); intracellular transport (1246); protein insertion into mitochondrial membrane (17); establishment of spindle localization (59); establishment of vesicle localization (117); establishment of centrosome localization (8); establishment of Golgi localization (8); establishment of ER localization (1); substrate localization to autophagosome (9); protein secretion by platelet (1); synaptic vesicle lumen acidification (20); neurotransmitter loading into synaptic vesicle (10); neurotransmitter reuptake (18); somato-dendritic dopamine secretion (1); synaptic vesicle cycle (168); microtubule plus-end directed mitotic chromosome migration (1); postsynaptic neurotransmitter receptor cycle (4); presynaptic endocytosis (65); postsynaptic endocytosis (13)
Aspect: biological process
Further genes annotated only to more specific terms: 1533
Evidence codes: IBA biological aspect of ancestor; IDA direct assay; IEA electronic annotation; ISO sequence orthology

Genes annotated directly (3):
- Grik5 (glutamate receptor, ionotropic, kainate 5 (gamma 2)): involved in, ISO
- Zwint (ZW10 interactor): involved in, IBA; ISO
- Prima1 (proline rich membrane anchor 1): acts upstream of or within, IDA PMID:11804574

Genes annotated directly: involved in, IEA (4):
- Rab44 (RAB44, member RAS oncogene family)
- Slc18a1 (solute carrier family 18 (vesicular monoamine), member 1)
- Slc18a2 (solute carrier family 18 (vesicular monoamine), member 2)
- Grn (granulin)
